# regulation of neuron migration (GO:2001222)

Organism: Homo sapiens
Source: miEAA, GO Annotations indirect mature

microRNAs (52):
- hsa-miR-1-3p
- hsa-miR-26b-5p
- hsa-miR-8082
- hsa-miR-138-5p
- hsa-miR-6825-5p
- hsa-miR-148b-3p
- hsa-miR-129-5p
- hsa-miR-4472
- hsa-miR-625-5p
- hsa-miR-128-3p
- hsa-let-7b-5p
- hsa-miR-222-3p
- hsa-miR-302c-3p
- hsa-miR-6743-5p
- hsa-miR-4723-5p
- hsa-miR-486-3p
- hsa-miR-6870-5p
- hsa-miR-331-3p
- hsa-miR-1251-3p
- hsa-miR-5010-5p
- hsa-miR-3665
- hsa-miR-505-5p
- hsa-miR-493-3p
- hsa-miR-578
- hsa-miR-527
- hsa-miR-6721-5p
- hsa-miR-4665-5p
- hsa-miR-92a-2-5p
- hsa-miR-2054
- hsa-miR-627-3p
- hsa-miR-124-3p
- hsa-miR-1275
- hsa-miR-335-5p
- hsa-miR-6785-5p
- hsa-miR-520f-3p
- hsa-miR-186-5p
- hsa-miR-6883-5p
- hsa-miR-5698
- hsa-miR-615-3p
- hsa-miR-4688
- hsa-miR-4525
- hsa-miR-7111-5p
- hsa-miR-4736
- hsa-miR-4534
- hsa-miR-4447
- hsa-miR-149-3p
- hsa-miR-10a-5p
- hsa-miR-6885-3p
- hsa-miR-3613-5p
- hsa-miR-518a-5p
- hsa-miR-4728-5p
- hsa-miR-548aw
